Organism: Sus scrofa
Source: Gene Ontology annotations
Aspect: biological process
Evidence codes: IEA electronic annotation

Genes annotated directly (1):
- SLC6A20 (solute carrier family 6 member 20): involved in, IEA

GO term: proline import across plasma membrane
The directed movement of proline from outside of a cell into the cytoplasmic compartment.
Identifier: GO:1905647
Synonyms: proline import into cell
Parent terms: is a proline transmembrane transport; is a amino acid import across plasma membrane
Child terms with annotated genes: L-proline import across plasma membrane (1)
